nuclear senile cataract
Danio rerio, Alliance of Genome Resources disease annotations

A senile cataract that is characterized by opacification of the lens nucleus and caused by changes related to aging.

Identifier: DOID:13963
Synonyms: senile nuclear sclerosis
Parent terms: is a senile cataract
Evidence codes: IEA electronic annotation

Associated genes (1):
- fto (FTO alpha-ketoglutarate dependent dioxygenase): implicated via orthology, IEA based on FTO (Hsa)
